# branched-chain amino acid transport

Organism: Homo sapiens
Source: Gene Ontology annotations
Aspect: biological process
Evidence codes: IBA biological aspect of ancestor; IEA electronic annotation; ISS sequence or structural similarity

The directed movement of branched-chain amino acids into, out of or within a cell, or between cells, by means of some agent such as a transporter or pore. Branched-chain amino acids are amino acids with a branched carbon skeleton without rings.

Genes annotated directly (3):
- SLC6A14 (solute carrier family 6 member 14): involved in, IEA
- SLC38A9 (solute carrier family 38 member 9): involved in, IEA
- SLC25A44 (solute carrier family 25 member 44): involved in, ISS; IBA; IEA

Further genes annotated to more specific terms (12):
- LLGL2 (LLGL scribble cell polarity complex component 2)
- SLC7A4 (solute carrier family 7 member 4)
- SLC6A15 (solute carrier family 6 member 15)
- SLC7A8 (solute carrier family 7 member 8)
- SLC7A6 (solute carrier family 7 member 6)
- SLC43A2 (solute carrier family 43 member 2)
- SLC7A5 (solute carrier family 7 member 5)
- SLC6A17 (solute carrier family 6 member 17)
- SLC6A20 (solute carrier family 6 member 20)
- SLC7A7 (solute carrier family 7 member 7)
- SLC3A2 (solute carrier family 3 member 2)
- SLC43A1 (solute carrier family 43 member 1)

Identifier: GO:0015803
Synonyms: branched-chain aliphatic amino acid transport; branched-chain amino-acid anion transport
Parent terms: is a carboxylic acid transport; is a nitrogen compound transport
Child terms with annotated genes: isoleucine transport (5); L-leucine transport (11); valine transport (4)
